AMDHD2 (Homo sapiens): relations recorded in curated interaction databases

AMDHD2 interacts with CASP6 (IntAct) [PMID 32814053]; GNPDA1 (IntAct/BioGRID) [PMID 26186194, 26344197, 28514442, 33961781]; GNPDA2 (IntAct/BioGRID) [PMID 25416956, 26344197, 29892012, 32296183, 33961781]; HIP1 (IntAct) [PMID 32814053]; LAMP2 (IntAct) [PMID 32814053]; MARCKS (BioGRID) [PMID 35831314]; PKM (BioGRID) [PMID 26344197]; PRKN (BioGRID) [PMID 35256949]; RAN (IntAct) [PMID 32814053]; TRIM67 (BioGRID) [PMID 36215168]; TRIP13 (IntAct/BioGRID) [PMID 25416956, 32296183].